microRNA set: RP11-169D4.1
Species: Homo sapiens
Database: miEAA, NPInter mature

microRNAs (1):
hsa-miR-106a-3p
